Tendon thickening
Homo sapiens, Human Phenotype Ontology gene annotations

An abnormal increase in the thickness (diameter) of a tendon.

Identifier: HP:0032523
Parent terms: is a Abnormal tendon morphology
Child terms with annotated genes: Thickened Achilles tendon (3)

Genes with this phenotype in their diseases (2):
- KRT1 (keratin 1): KRT1-related diffuse nonepidermolytic keratoderma (ORPHA:530838, occasional)
- COL1A2 (collagen type I alpha 2 chain): Cardiac-valvular Ehlers-Danlos syndrome (ORPHA:230851, occasional)

Further genes annotated to more specific terms (2):
HGD, HRAS
